Structure: anterior crista primordium
Species: Danio rerio
Database: Alliance of Genome Resources curated wild-type expression
Description: Is an otic epithelium that will mature into the anterior crista.
Identifier: ZFA:0000468
Synonyms: anterior crista primordia
Parent terms: is a anatomical entity; is a otic epithelium; part of anterior semicircular canal
Aspect: zebrafish anatomy

Genes expressed here (16):
- bmp4 (bone morphogenetic protein 4): (Hatching:Long-pec, RNA in situ) PMID:10985854; (Hatching:Long-pec, RNA in situ) PMID:24768923
- eya4 (EYA transcriptional coactivator and phosphatase 4): (Larval:Protruding-mouth, RNA in situ) PMID:18799547
- bmp2b (bone morphogenetic protein 2b): (Hatching:Long-pec, RNA in situ) PMID:21129728
- msx3 (muscle segment homeobox 3): (Larval:Protruding-mouth, RNA in situ) PMID:17013878; (Larval:Protruding-mouth, RNA in situ) PMID:16510503; 5 more
- atp1a1a.4 (ATPase Na+/K+ transporting subunit alpha 1a, tandem duplicate 4): (Hatching:Long-pec, RNA in situ) PMID:18430553
- dre-mir-182 (microRNA 182): (Hatching:Long-pec, RNA in situ) PMID:20203184
- chsy1 (chondroitin sulfate synthase 1): (Hatching:Long-pec, RNA in situ) PMID:21129728
- atp1b2b (ATPase Na+/K+ transporting subunit beta 2b): (Larval:Protruding-mouth, RNA in situ) PMID:18799547
- fgf24 (fibroblast growth factor 24): (Hatching:Long-pec, RNA in situ) PMID:19562753
- kcng4b (potassium voltage-gated channel modifier subfamily G member 4b): (Hatching:Long-pec, RNA in situ) PMID:38492873
- atf5a (activating transcription factor 5a): (Hatching:Long-pec, RNA in situ) PMID:32663618
- otog (otogelin): (Hatching:Long-pec, RNA in situ) PMID:25758224
- gfi1aa (growth factor independent 1A transcription repressor a): (Hatching:Long-pec, RNA in situ) PMID:32814237
- gfi1ab (growth factor independent 1A transcription repressor b): (Hatching:Long-pec, RNA in situ) PMID:32814237
- atf5b (activating transcription factor 5b): (Hatching:Long-pec, RNA in situ) PMID:32663618
- ap1b1 (adaptor related protein complex 1 subunit beta 1): (Hatching:Long-pec, RNA in situ) PMID:23593334
